DisGeNET Gene-Disease Associations
Organism: Homo sapiens
Source: Harmonizome
Gene-disease associations sourced from curated repositories, GWAS catalogues, animal models and the scientific literature

## Progressive Spinal Muscular Atrophy
Genes: CAPN3

## Stupor
Genes: ADA, TRH

## Abnormality Of The Scapula
Any abnormality of the scapula, also known as the shoulder blade. (Human Phenotype Ontology, HP_0000782)
Genes: FIG4, GPX4, LBR

## Chromosome 17P13.3 Duplication Syndrome
Genes: PAFAH1B1, YWHAE

## Congenital Deficiency Of Intrinsic Factor
Genes: CBLIF

## Abnormality Of Upper Lip
An abnormality of the upper lip. (Human Phenotype Ontology, HP_0000177)
Genes: HIC1, KIF1A, PAFAH1B1, TFAP2A, YWHAE, ZNHIT3

## Ring Chromosome 15 Syndrome
Genes: IGF1, IGF1R

## Generalized Progressive Retinal Atrophy
Genes: ADAM9, CCDC66, PDC, PDE6A, PDE6B

## Polysubstance Abuse
Genes: CNR1, COMT, DRD2, NRCAM

## Acquired Clubfoot
Genes: EIF4A3, PRL, SLC26A2

## Catalase Deficiency
Genes: CAT, HP, TALDO1

## Developmental Coxa Vara
Genes: FN1

## Schneiderian Papilloma
Genes: CDKN2A, EGFR, KRAS, MT2A

## Sclerosing Peritonitis
Genes: CCL18

## Primary Pulmonary Diffuse Large B-Cell Lymphoma
Genes: PPL

## Langerhans Cell Histiocytosis Of Skin
Genes: AR

## Cfhr5 Deficiency
Genes: CFHR1, CFHR5

## Congenital Alopecia
Genes: DSP, FOXN1, GJA1, HR

## Aplasia/Hypoplasia Of The Extremities
Absence (due to failure to form) or underdevelopment of the extremities. (Human Phenotype Ontology, HP_0009815)
Genes: CREB3L1, FGFR3, GLI2, NSDHL

## Deficiency Of Factor X [Stuart-Prower]
Genes: F10

## Cavernous Sinus Thrombosis
Genes: SLC9A6

## Bladder Dysplasia
Genes: KRAS

## Palmoplanter Carcinoma
Genes: NLRP1

## Keratosis Blennorrhagica
Genes: CAT, KEAP1, MPO, NFE2L2, TP53

## Zenker Diverticulum
Genes: MCL1, TG

## Hypergranular Promyelocytic Leukemia
Genes: PML, PRAM1

## Anus Prolapse
Genes: CAV1, FREM1, PPP4C

## Recurrent Acute Myeloid Leukemia
Genes: NUP98, PSIP1

## Carotid Pseudoaneurysm
Genes: SMUG1

## Classical Burkitt Lymphoma
Genes: MYC

